Chromosome 7
Sus scrofa, miEAA, miRBase Chromosomes precursor

microRNAs (22):
- ssc-mir-10387
- ssc-mir-127
- ssc-mir-133b
- ssc-mir-136
- ssc-mir-1839
- ssc-mir-184
- ssc-mir-206
- ssc-mir-208b
- ssc-mir-219a
- ssc-mir-345-1
- ssc-mir-432
- ssc-mir-493
- ssc-mir-7136
- ssc-mir-7857
- ssc-mir-9-3
- ssc-mir-9802
- ssc-mir-9807
- ssc-mir-9830
- ssc-mir-9837
- ssc-mir-9841
- ssc-mir-9848
- ssc-mir-9860
